# Bile Duct Neoplasms

Organism: Homo sapiens
Source: DisGeNET, all sources
Class: Neoplastic Process

Score 0.3 or more (2):
EGFR, ZNF667-AS1

Score below 0.1, mostly text-mined (9):
- PTGS2 (prostaglandin-endoperoxide synthase 2)
- APOB (apolipoprotein B)
- APOE (apolipoprotein E)
- ASPH (aspartate beta-hydroxylase)
- CDKN1A (cyclin dependent kinase inhibitor 1A)
- HOXB7 (homeobox B7)
- LDLR (low density lipoprotein receptor)
- ORM2 (orosomucoid 2)
- SCTR (secretin receptor)

UMLS: C0005396
